ACOXL-AS1
Homo sapiens, Enrichr library lncHUB lncRNA Co-Expression

Set type: genes whose expression correlates most with the named gene across public RNA-seq samples
Resource: https://amp.pharm.mssm.edu/lnchub/

Genes (100):
TAS2R3, OR51A4, SPATA6L, ZNF737, POTEM, ZNF66, TAS2R30, OR51T1, OR2L8, OR51S1, FSCB, ADAM20, LRIG2, MACROD2, TAMM41, ROS1, SLC26A5, ZBTB37, BRAF, MBD5, ELK4, PHACTR2, IL5, OR51C1, PURA,
NHLRC2, OR51A2, PAN2, BLTP1, OR51F2, SNX13, GJA9, ZNF484, TAS2R19, BCLAF3, IQCM, ZSCAN23, ZNF483, VPS13C, POTEG, ZNF117, C5orf63, ASIC5, CHD2, CPLANE1, OR5P3, TAS2R50, SLC9C1, ZBTB20, OR10AD1,
ZNF626, ZNF493, N4BP2L2, LRP2BP, OR51F1, SPAM1, SHPRH, OR51G1, DMXL1, POTEH, TAS2R31, DNAH11, BAZ2B, ZNF91, CFAP54, CCSER1, ZC3H6, TEX47, ANKAR, TAS2R13, POU5F2, MKLN1, KMT2C, ZFHX3, RGPD6,
RGPD5, ZNF141, PPP1R9A, UTRN, OR51G2, ACOXL, LIMD1, TAS2R4, KRABD5, OR51L1, WDR74, FAM47A, ARL13A, GPR52, GDAP2, ZNF816-ZNF321P, EXPH5, OR51A7, NFAT5, PBOV1, OR2T4, OR52R1, UBN2, BRWD1, ZNF841
